MP_ANISOPOIKILOCYTOSIS
Mus musculus, MSigDB 2026.2.Mm, Mammalian Phenotype Ontology

presence in blood of RBCs of abnormal shapes and sizes

Exact source: MP:0002641

Members (18):
Add2 Ahsp Ank1 Blm Ccne1 Cd59b Epb41 Fermt3 Heph Ppp1r15a Rhbdf1 Samd9l Slc7a1 Spta1 Sptb Steap3 Tmprss6 Vps13a
